Organism: Homo sapiens
Source: miEAA, miRTarBase mature

microRNAs (1):
hsa-miR-128-3p

microRNA set: UNC13C
